ZNF793 (zinc finger protein 793)
Homo sapiens, ChEA3 tissue library, pancreas

Content: genes co-expressed with the factor in samples of this tissue

Co-expressed genes (300):
ZNF891, IGHVII-30-43, ZNF383, ZNF506, LRRC57, ZNF556, ZNF665, ZBTB8B, CA5A, TSPAN10, FAM227A, AP4S1, CFAP74, CRYBB2P1, NANOG, KIF6, FAM221A, RPS6KA5, C4orf36, OPHN1, C2orf92, HERC2P8, CCDC122, TRIM73, CCDC30,
SAG, CYP4F8, TMEM266, RAD51D, ZNF8, CHST12, ZNF713, PPP5D1P, CATSPERG, HERC2P5, C5AR2, ASB3, DRAXIN, RP11-307A17.2, ODF2L, PDE6A, HINFP, ZNF382, CSPG4P12, GNRHR2, ADGRD2, HYKK, CFAP97D1, RPAP2, TCF23,
MRPS17P1, NOPCHAP1, TMEM45A, FCAR, ZNF70, ZNF347, KPNA5, FAM241A, SPN, GTF2IRD2, PCDHGA6, HLA-DQA1, ASTN2, PLEKHD1, NIBAN3, ZNF101, HELB, RNFT2, KIAA1328, ZNF19, FRK, RP11-111M22.2, ZNF445, CCL16, BORCS8,
CRX, ZNF37BP, ZBTB8A, ORC4, AGO3, ZNF527, SFXN2, SULT1B1, MORC4, WDPCP, USHBP1, TMEM212, AC073065.3, ZNF26, AC017081.1, AC017081.3, GK5, HAMP, AF111168.1, OR7D2, CDKL5, SLC35E3, ZNF814, CNKSR3, SEPTIN7P2,
KCTD19, ZNF791, CYSLTR1, GABPB2, COLEC12, BLOC1S6, GRM6, IL12RB1, CFAP69, PINLYP, PSPN, PIGL, HTN1, MORN3, ZNF611, OPA3, GYG2P1, GOLGA2P5, FSIP2, ZNF765, AC004813.1, DNAAF1, DRC8, USP8, GSG1,
MYO15A, ACBD7, TSEN2, AL136097.1, SFT2D2, MYLK3, KCNG4, C12orf76, GOSR1, CEACAM22P, RP11-124L9.2, AC073333.1, ACOT11, ZC3H12D, C2CD3, C2orf81, KIR3DX1, STARD9, OLA1P3, MPV17L, NPFFR1, FAM228B, DMAC2L, PARP15, SCAND2P,
XPNPEP3, HEMK1, SCAI, FTO, BCAS4, ZNF788P, PXMP4, MTO1, SYNPO2L, EFHC1, CYP1A2, TMEM182, ALOX12P2, SLC27A5, PEAK1, GTF2IP7, RP11-153M7.3, SLC24A4, KLHL33, MIPOL1, ABCC9, INPP5B, TMEM192, EFCAB6, TBC1D8B,
RILPL1, CACNB4, PCDHA4, L2HGDH, STRC, TAF8, RYR3, TRMT9B, GLIPR1L2, DDHD1, ARSG, CFLAR, ADAM32, SLC2A11, EPB41L4A, ASPA, ATXN3, CATSPER2, RBM28, CCDC27, CLN5, ZNF471, CTCFL, RASEF, ARL17A,
ATP1A4, PEX26, ARHGAP22, MTRFR, MRNIP, ZNF562, RP5-1000K24.2, CHRNA7, ZNF519, IDO2, ZNF431, SFXN5, ZNF37A, MYCBPAP, ACSF3, TIGD1, SIGLEC10, TSSC2, INO80C, INTU, ZNF385C, SLC25A45, SLC1A6, ACSM2A, ATP9B,
XKR9, TOGARAM2, DCDC1, ZNF426, FBXW12, CCDC180, TMEM116, HTRA4, ZNF829, LRIG2, KCNB1, RDH16, WFDC1, XKR4, LDHAL6CP, PUS7L, HERC2P9, LPO, ZNF585A, PABIR3, FER1L5, TCEANC2, RP11-551L14.4, SLC2A5, DFFB,
CEP89, ANKLE1, MGAT4C, GSTO2, LINC02898, NADSYN1, C15orf40, FAM47E, MCF2L2, LCLAT1, PCDHGA8, NPAP1, ZNF605, TNFRSF9, SMG1P7, NMNAT1, ZNF557, POU5F2, PRSS40A, POTEC, PAAF1, LINC02210, WTIP, FBXL20, METTL21A,
KCNV1, GRAMD4P3, PRSS27, TSLIG3C, DNAAF4, KRT42P, GPALPP1, CICP27, RP11-583F2.1, GSTM2, SCIN, ZKSCAN3, SSBP2, NUBPL, ZC3H11D, SPEF2, TIMM23B, SLC52A1, SLC13A4, ZNF470, LTO1, KCNE1, KLRD1, PCBD2, TMC2
